Phenotype: resistance to chemicals: decreased (chloramphenicol)
Species: Saccharomyces cerevisiae S288C
Database: Saccharomyces Genome Database phenotype annotations
Parent terms: is a resistance to chemicals: decreased

Genes whose perturbation gives this phenotype (5):
- CRD1 (cardiolipin synthase): null, classical genetics PMID:17702459
- TRA1 (histone acetyltransferase TRA1): dominant negative, classical genetics PMID:20635087
- PGS1 (CDP-diacylglycerol--glycerol-3-phosphate 3-phosphatidyltransferase): null, classical genetics PMID:17702459
- RSO55 (Rso55p): null, classical genetics PMID:33686140
- SPT7 (SAGA histone acetyltransferase complex subunit SPT7): null, classical genetics, mild sensitivity PMID:20635087
